Gene list: AKAP7
Species: Homo sapiens
Database: Harmonizome dataset Pathway Commons Protein-Protein Interactions
Description: A kinase (PRKA) anchor protein 7. This gene encodes a member of the A-kinase anchoring protein (AKAP) family, a group of functionally related proteins that bind to a regulatory subunit (RII) of cAMP-dependent protein kinase A (PKA) and target the enzyme to specific subcellular compartments. AKAPs have a common RII-binding domain, but contain different targeting motifs responsible for directing PKA to distinct intracellular locations. Three alternatively spliced transcript variants encoding different isoforms have been described.[provided by RefSeq, Apr 2011] (NCBI Entrez Gene Database, 9465)
Link: http://www.ncbi.nlm.nih.gov/gene/9465
Set type: interacting protein
Association: protein-protein associations from low-throughput or high-throughput protein-protein interaction data
Measurement: association by data aggregation

Genes (79):
DYNLL1 PRKG1 PRKAR2A GAPDH DYRK1A AKAP1 TUBB4B EIF4E2 ACTB CCT8 ADSL HADH FLNA TRAP1 NXPE4 VAPB PRKACG PTGR3 RPS2 PPIH HSPA1L HSPA8 NAA38 RPS18 AKAP19
RPL4 DCP1A TUT1 EDC3 MAP2 GPR161 HSPA1B PDE4DIP USP4 FASN PALM2AKAP2 PRPF31 AKAP11 PRKACB HNRNPR CALM1 AKAP5 CDK5RAP2 DCAF7 PRPF4 FUS RPS3 DCP1B AKAP9 PRKAR1A
SYNCRIP LSM4 PRPF3 PYCR2 LDHA CCT2 LSM6 HSP90AB1 PRKAR2B TUBB8 LSM7 TUBB PRKACA HSPD1 GCDH CMBL CPOX EEF1A1 MEPCE HSPA6 HSP90AA1 RPL18 VAPA CCT3 MAPRE1
PRKAR1B ALB LSM2 LDHB
